Organism: Homo sapiens
Source: RegNetwork

Targets (10):
- VASP (vasodilator stimulated phosphoprotein)
- RBFOX1 (RNA binding fox-1 homolog 1)
- NIF3L1 (NGG1 interacting factor 3 like 1)
- EWSR1 (EWS RNA binding protein 1)
- EYA2 (EYA transcriptional coactivator and phosphatase 2)
- IL16 (interleukin 16)
- PRMT2 (protein arginine methyltransferase 2)
- RBFOX2 (RNA binding fox-1 homolog 2)
- SORBS3 (sorbin and SH3 domain containing 3)
- NCKIPSD (NCK interacting protein with SH3 domain)

Regulator: DMRTB1 (DMRT like family B with proline rich C-terminal 1)
